# LINC02053

Organism: Homo sapiens
Source: Enrichr library lncHUB lncRNA Co-Expression
Set type: genes whose expression correlates most with the named gene across public RNA-seq samples
Resource: https://amp.pharm.mssm.edu/lnchub/

Genes (100):
ACSBG2, ACTL7A, ACTL7B, ACTL9, ACTRT2, ADAM30, ANKRD7, BOD1L2, BPIFA3, C10orf53, C10orf62, C16orf78, C16orf82, C1orf185, C20orf173, CAPZA3, CBLL2, CCDC42, CCDC70, CCT8L2, CETN1, CIMIP4, CMTM2, CYLC2, DNAJB8,
ETDA, FAM170A, FAM24A, FAM47B, FSCB, GALP, GARIN3, GDF5, GK2, GSTT4, H1-7, HMGB4, HSFX3, HSFX4, IQCF2, IQCF3, IRGC, KIF2B, KRTAP20-3, LELP1, LRRC72, MGAT4D, MINDY4B, NCR2, NLRP13,
ODF1, OOSP2, OR10W1, OR12D3, OR1A1, OR2B3, OR4K5, OR56A4, OR6C65, OR7A17, P3R3URF, PAPOLB, PDHA2, PGK2, PHF7, POM121L12, PPP3R2, PRAMEF18, PRM1, PRM2, PRM3, PRR30, RIPPLY3, SCP2D1, SEPTIN12,
SLC36A3, SPATA19, SPATA3, SPEM1, SPEM2, SPPL2C, SSMEM1, SUN5, TAS2R39, TERB1, TEX38, TEX44, TEX51, TEX53, TKTL2, TMCO5A, TMPRSS12, TNP2, TPD52L3, TPTE2, TSSK1B, UBQLN3, ZIM3, ZNRF4, ZPBP
